Organism: Rattus norvegicus
Source: Gene Ontology annotations
Aspect: biological process
Evidence codes: IBA biological aspect of ancestor; IEA electronic annotation; IEP expression pattern; ISO sequence orthology; ISS sequence or structural similarity

Genes annotated directly (6):
- Card9 (caspase recruitment domain family, member 9): involved in, ISS; IEA; ISO
- Cd19 (CD19 molecule): involved in, IEA; ISO
- Fcer1g (Fc epsilon receptor Ig): acts upstream of or within, ISO | involved in, IBA
- Il9r (interleukin 9 receptor): acts upstream of or within, ISO | involved in, IBA
- Nfkbiz (NFKB inhibitor zeta): involved in, IEA; ISO
- Tlr4 (toll-like receptor 4): involved in, IEP PMID:19257980

Genes annotated directly: acts upstream of or within, ISO (16):
- RT1-DMa (RT1 class II, locus DMa)
- Prkcd (protein kinase C, delta)
- Fcgr2b (Fc gamma receptor 2B)
- Il4r (interleukin 4 receptor)
- C4a (complement C4A (Rodgers blood group))
- Il13ra2 (interleukin 13 receptor subunit alpha 2)
- Inpp5d (inositol polyphosphate-5-phosphatase D)
- Irf7 (interferon regulatory factor 7)
- C4b (complement C4B)
- Cfh (complement factor H)
- Cr2 (complement C3d receptor 2)
- Myd88 (MYD88, innate immune signal transduction adaptor)
- Tnfsf13 (TNF superfamily member 13)
- Bcl10 (BCL10, immune signaling adaptor)
- Il9 (interleukin 9)
- Cd74 (CD74 molecule)

Genes annotated directly: involved in, IBA (21):
- ENSRNOG00000065040
- LOC103692741 (immunoglobulin heavy variable 1-84 pseudogene)
- ENSRNOG00000065406
- ENSRNOG00000063341
- ENSRNOG00000067643
- Il2rb (interleukin 2 receptor subunit beta)
- AABR07065812.2
- Ighl4 (immunoglobulin heavy chain like 4)
- AABR07065789.1
- Iglc1 (immunoglobulin lambda constant 1)
- ENSRNOG00000069940
- AABR07065813.1
- ENSRNOG00000070415
- Fcer1a (Fc epsilon receptor Ia)
- ENSRNOG00000062820
- Igll1 (immunoglobulin lambda-like polypeptide 1)
- Fcrlb (Fc receptor-like B)
- AABR07065781.1
- ENSRNOG00000067766
- Csf2rb (colony stimulating factor 2 receptor subunit beta)
- ENSRNOG00000066926

Further genes annotated to more specific terms (46):
Trex1 Lig4 LOC134481532 Hspd1 Zp2 Bcl3 C1qb Pcyt1a Exo1 Igg-2a C1r Xrcc4 Cd81 Ccr6 Ercc1 Cfb Exosc6 C1qa Rnf8 C1s C1qc Batf C2 Mlh1 Fcmr
Msh6 Rnf168 Msh2 Aicda Fcgr2a Cd40lg Fcgr1a Ung C3 Swap70 Nbn Fcgr3a Exosc3 Crp Btk Sanbr Traf3ip2 C5 Igh-6 Zp3 ENSRNOG00000070986

GO term: immunoglobulin mediated immune response
An immune response mediated by immunoglobulins, whether cell-bound or in solution.
Identifier: GO:0016064
Synonyms: antibody-mediated immune response
Parent terms: is a B cell mediated immunity
Child terms with annotated genes: immunoglobulin production involved in immunoglobulin-mediated immune response (24); type II hypersensitivity (5); humoral immune response mediated by circulating immunoglobulin (21); type I hypersensitivity (1); immune complex formation (1)
